glycerol-3-phosphate biosynthetic process
Sus scrofa, Gene Ontology annotations

The chemical reactions and pathways resulting in the formation of glycerol-3-phosphate, a phosphoric monoester of glycerol.

Identifier: GO:0046167
Synonyms: glycerol-3-phosphate anabolism; glycerol-3-phosphate biosynthesis; glycerol-3-phosphate formation; glycerol-3-phosphate synthesis
Parent terms: is a glycerol-3-phosphate metabolic process; is a organophosphate biosynthetic process; is a carbohydrate derivative biosynthetic process
Aspect: biological process
Evidence codes: IBA biological aspect of ancestor; IEA electronic annotation

Genes annotated directly (4):
- GK2 (glycerol kinase 2): involved in, IBA
- A0A287BD08: involved in, IBA
- GK5 (glycerol kinase 5): involved in, IBA; IEA
- GK (glycerol kinase): involved in, IBA
